# MED20

Organism: Homo sapiens
Source: miEAA, NPInter mature

microRNAs (28):
- hsa-miR-607
- hsa-miR-362-3p
- hsa-miR-544a
- hsa-miR-490-3p
- hsa-miR-940
- hsa-miR-181c-3p
- hsa-miR-181a-3p
- hsa-miR-519e-3p
- hsa-miR-890
- hsa-miR-570-3p
- hsa-miR-151a-3p
- hsa-miR-943
- hsa-miR-761
- hsa-miR-532-3p
- hsa-miR-181d-5p
- hsa-miR-181b-5p
- hsa-miR-214-3p
- hsa-miR-515-3p
- hsa-miR-619-3p
- hsa-miR-4262
- hsa-miR-101-3p
- hsa-miR-135a-3p
- hsa-miR-4303
- hsa-miR-144-3p
- hsa-miR-381-3p
- hsa-miR-3188
- hsa-miR-500b-5p
- hsa-miR-1184
